# tdgf1

Organism: Homo sapiens
Source: Harmonizome dataset GeneRIF Biological Term Annotations
Set type: biological term
Association: gene-biological term associations from literature-supported statements describing functions of genes
Measurement: association by literature curation

teratocarcinoma-derived growth factor 1. This gene encodes an epidermal growth factor-related protein that contains a cripto, FRL-1, and cryptic domain. The encoded protein is an extracellular, membrane-bound signaling protein that plays an essential role in embryonic development and tumor growth. Mutations in this gene are associated with forebrain defects. Pseudogenes of this gene are found on chromosomes 2, 3, 6, 8, 19 and X. Alternate splicing results in multiple transcript variants. [provided by RefSeq, Mar 2010] (NCBI Entrez Gene Database, 6997)

Genes (2):
- CRIPTO (cripto, EGF-CFC family member)
- NPTX1 (neuronal pentraxin 1)
